# pharyngeal inter-pump interval increased

Organism: Caenorhabditis elegans
Source: WormBase phenotype annotations

The time between two pumps of the pharynx is increased compared to control animals.

Genes whose perturbation gives this phenotype (2):
- kqt-1 (Potassium voltage-gated channel subfamily KQT member 5): (allele) WBPaper00050613
- kqt-3 (Potassium voltage-gated channel subfamily KQT member 1): (allele) WBPaper00057077

Identifier: WBPhenotype:0002441
Parent terms: is a pharyngeal pumping rate variant
